Term: duodenum
Species: Rattus norvegicus
Database: TISSUES (Jensen lab), knowledge channel; confidence from 1 to 5
Description: The first part of the small intestine extending from the pylorus to the jejunum.
Identifier: BTO:0000365
Parent terms: part of small intestine
Aspect: BrendaTissueOBO

Genes annotated directly (2):
- Gzmbl3 (Granzyme B-like 3): confidence 4, UniProtKB-RC
- Mcpt10 (mast cell protease 10): confidence 4, UniProtKB-RC
